Organism: Mus musculus
Source: miEAA, miRPathDB WikiPathways mature

microRNAs (25):
mmu-miR-23b-3p mmu-miR-17-3p mmu-miR-23b-5p mmu-miR-346-3p mmu-miR-501-5p mmu-miR-6901-3p mmu-miR-6940-3p mmu-miR-27b-3p mmu-miR-24-1-5p mmu-miR-146b-5p mmu-miR-24-2-5p mmu-miR-27a-3p mmu-miR-20a-5p mmu-miR-106a-5p mmu-miR-1a-3p mmu-miR-7685-5p mmu-miR-203-5p mmu-miR-133a-3p mmu-miR-20b-5p mmu-miR-126a-3p mmu-miR-93-5p mmu-miR-879-5p mmu-miR-3090-5p mmu-miR-146a-5p mmu-miR-106b-5p

microRNA set: Id Signaling Pathway
